tertiary granule
Homo sapiens, Harmonizome dataset COMPARTMENTS Text-mining Protein Localization Evidence Scores

A secretory granule that contains cathepsin and gelatinase and is readily exocytosed upon cell activation; found primarily in mature neutrophil cells. (Gene Ontology, GO_0070820)

Set type: cellular component
Association: protein-cellular component associations from automated text-mining of biomedical literature
Measurement: association by text-mining

Genes (62):
CEBPE, LTF, PDXP, MMP9, MPO, STX4, CXCR1, ABR, STXBP3, PTPN9, CEACAM8, ITGAM, MMP8, STX11, NSF, STXBP2, SELL, CXCR2, UNC13D, PGLYRP1, CD63, STX7, PYCARD, ANXA3, RAB27A,
SLC34A1, SLC40A1, ZNF436, USE1, RAB27B, CSF3R, GFI1, CXCL8, ATP12A, ATP4A, AIM2, FPR2, FGR, YKT6, SLC11A1, VAMP1, SRGN, UMOD, BPI, CEBPD, RAC2, STX3, ACP3, EPX, STX6,
MEFV, LCN2, ACP2, FCGR2A, SLC11A2, HPSE, ALLC, CAMP, VAMP3, ALPG, ALPL, ALPP
